# Congenital Hypertrophic Pyloric Stenosis

Organism: Homo sapiens
Source: Enrichr library GeDiPNet 2023
Set type: genes associated with a disease
Resource: http://gedipnet.bicnirrh.res.in/

Genes (11):
BNIP1, CREBRF, EML4, LDLR, LINC01312, LINC02006, PCSK7, RPL7AP33, SIK3, SLMAP, TARID
